GO term: cytokine binding
Species: Sus scrofa
Database: Gene Ontology annotations
Description: Binding to a cytokine, any of a group of proteins that function to control the survival, growth and differentiation of tissues and cells, and which have autocrine and paracrine activity.
Identifier: GO:0019955
Parent terms: is a protein binding
Child terms with annotated genes: interleukin-33 binding (1); chemokine binding (28); interferon binding (2); interleukin-1 binding (5); interleukin-11 binding (4); interleukin-12 binding (2); interleukin-17 binding (1); interleukin-2 binding (3); interleukin-6 binding (2); interleukin-9 binding (1); macrophage migration inhibitory factor binding (2); BMP binding (17); interleukin-18 binding (2); interleukin-16 binding (1); interleukin-20 binding (3); interleukin-22 binding (1); interleukin-23 binding (1); tumor necrosis factor binding (7); transforming growth factor beta binding (15); granulocyte colony-stimulating factor binding (1)
Aspect: molecular function
Evidence codes: IBA biological aspect of ancestor; IEA electronic annotation; ISS sequence or structural similarity

Genes annotated directly (6):
- CD74 (CD74 molecule): contributes to, IEA | enables, IEA
- CRLF1 (cytokine receptor like factor 1): enables, IBA; IEA
- IL31RA (interleukin 31 receptor A): enables, IBA; IEA
- KIT (KIT proto-oncogene, receptor tyrosine kinase): enables, IEA; ISS
- POU5F1 (POU class 5 homeobox 1): enables, IEA; ISS
- TNFRSF11A (TNF receptor superfamily member 11a): enables, IBA; IEA

Genes annotated directly: enables, IEA (14):
ADAM17, BGN, CCR2, CNTFR, CSF1R, CXCR4, ELANE, GBP1, IFNAR1, IFNAR2, IFNGR1, IL17F, KDR, ME3

Genes annotated directly: enables, IBA (16):
A0A8W4FK06 CSF3R GHR IL12RB2 IL13RA1 IL13RA2 IL23R IL2RG IL5RA IL6ST LEPR LIFR LOC100620339 LOC100627648 OSMR PRLR

Further genes annotated to more specific terms (82):
GREM1, RNF121, TGFBR1, BMPR2, CXCR3, PDPN, IL1RN, COPS5, CCRL2, LOC100515345, BDKRB2, COMP, MMP8, TRIM16, IL33R, SOST, TRAF2, CCR4, BMPR1B, WFIKKN1, IL22RA1, ACKR1, CCR5, CCR6, TGFBR3L,
WFIKKN2, TMC8, A2M, ITGAV, LRRC32, CCR9, IL22RA2, NBL1, TGFB3, GDF5, ITGB3, ACKR3, GREM2, IL12B, IL18R1, IL6R, ITGB1, IL2RA, LTBP1, NCK1, ACKR5, CX3CR1, HYAL2, ENG, IL11RA,
CCR8, A0A5G2QVF6, LTBP4, CER1, CHRD, TSKU, NRROS, IL12A, CHRDL1, CCR1, SCUBE3, VASN, KLHL20, ACKR4, TGFBR3, IL20RA, HAX1, CD4, CXCR6, IL2RB, IL9R, LOC100124654, ACKR2, GPR25, TNFRSF1A,
UCMA, IL1R2, CXCR5, TNFRSF1B, TGFBR2, CHRDL2, HJV
